# CAL-27

Organism: Homo sapiens
Source: Enrichr library DepMap WG CRISPR Screens Broad CellLines 2019
Set type: genes whose CRISPR knockout reduces the fitness of a cancer cell line
Resource: https://depmap.org/

Genes (492):
ACACA, ACLY, ACOT12, ACTR3, ADAR, ADAT3, AGAP2, ALG12, ALG3, ALG6, ALG8, ALG9, AMD1, ANG, ANKRD17, AP1G2, ARF1, ARHGAP11B, ARHGAP23, ARHGEF7, ARMC6, ARPC2, ARRB1, ASH2L, ASIC1,
ASNS, ATAD3B, ATG2A, ATIC, ATP13A1, ATP5F1A, ATP5MG, ATP5PB, ATP5PF, ATP6V0A1, ATP6V0E1, B3GNT3, BBS1, BET1, BIRC6, BLTP2, BOD1L1, BOLA2, BORCS8, BRAP, BRAT1, BRD1, BRD2, BRD8, BTF3,
C10orf95, C18ORF21, C19orf25, CAMLG, CAND1, CAPRIN1, CASC3, CCDC137, CCDC51, CCNC, CCP110, CDC42SE1, CDK12, CEBPD, CENPP, CEP135, CEP295, CEP44, CEP55, CEP78, CEP97, CEPT1, CHKA, CHLSN, CHP1,
CHTOP, CHUK, CKAP2L, CLCC1, CLK2, CNTNAP1, COA6, COG5, COG6, COG7, COP1, COPS7A, CPAP, CPNE6, CPT1A, CS, CTC1, CTDNEP1, CTSF, CTU1, CWC25, CYB5B, CYB5R4, CYFIP1, CYP27B1,
DAXX, DCAF6, DCPS, DDA1, DDN, DDX19B, DDX28, DIS3L, DLST, DNAJC2, DNM3, DNMT1, DOCK6, DOLPP1, DPF2, DPM1, DPM3, DTX2, DUSP10, E2F1, EAF1, ECT2L, EFR3A, EGFR, EIF2AK4,
EIF3J, EIF4EBP2, EIPR1, ELOF1, ELP4, EMC2, EMC6, EPC1, EPC2, ERBB2, ERBB3, ETAA1, EXT1, EXT2, EXTL3, FAAP24, FAM89B, FANCA, FANCF, FANCL, FANCM, FASN, FBXO11, FBXW11, FCHO2,
FDX2, FGFR1OP2, FIBP, FIG4, FIMP1, FIS1, FLII, FOSL1, GABPB1, GANAB, GATAD2A, GATB, GCFC2, GDI2, GFPT1, GGNBP2, GID4, GNG3, GNPNAT1, GOLGA2, GOLGA4, GOLGA6L10, GOLT1B, GPAT2, GPHRA,
GPI, GPRIN3, GRHL2, GRK2, GTF2H2, GTF3C3, GTPBP10, GTPBP8, H2AC18, H2BC10, H2BC15, H2BC18, H3C11, HAX1, HIKESHI, HNRNPA1L2, HNRNPD, HNRNPF, HNRNPUL2, HSBP1, HSD3B7, HSPA13, HSPA8, IER3IP1, IKBKB,
ILK, INO80B, INTS12, ITPKA, KDSR, KHSRP, KIF20B, KIF22, KLHDC8A, KLHL33, KMT2D, KRT17, KRT31, KRTAP5-9, LCE1E, LCMT1, LEMD2, LIAS, LIG3, LIMS1, LIN52, LIN54, LINC02875, LLPH, LRRC75A,
LSM10, LUC7L2, MACROH2A1, MAD2L1BP, MAIP1, MARCHF5, MARK2, MATR3, MAZ, MCM10, MCPH1, MCRS1, MDK, MED16, MED24, MEN1, MEX3A, MIDN, MINDY1, MINDY2, MLX, MMAB, MOGS, MON2, MPC2,
MPI, MRM1, MRPL23, MRPL24, MRPL30, MRPL37, MRPL44, MRPL46, MRPL47, MRPL48, MRPL51, MRPS18C, MRPS2, MRPS28, MSL1, MTERF3, MTERF4, MTG1, MTMR3, MTRNR2L1, MYCBP, MYO18A, MZF1, NAA40, NAGLU,
NAGPA, NARS2, NCOA4, NEK2, NEMF, NFATC2IP, NGLY1, NIBAN2, NKTR, NPIPB5, NPM3, NSD1, NSMCE4A, NSRP1, NSUN4, NUP58, NWD1, NXT1, ODR4, OR4A47, OR4C46, OR4N2, OST4, OTX1, OXSM,
P3H4, PA2G4, PABIR1, PACS1, PAGR1, PAICS, PALB2, PAN2, PCED1B, PCM1, PDCD6IP, PDHX, PEX1, PFAS, PFDN4, PGM3, PGM5, PGPEP1, PIK3CA, PINX1, PITRM1, PKN2, PMM2, POC1A, POLE3,
POLE4, POLG, POLR1G, POTEI, POU5F2, PPP1R14B, PRKCSH, PSAT1, PSRC1, PTCD1, PTDSS1, PTMA, PTP4A2, PTPN1, PXN, RAB18, RAB1B, RAB3GAP1, RAB3GAP2, RAB5C, RABGEF1, RAD1, RAD50, RAMP2, RBM18,
RBM33, RBM34, RBM4, RBM5, RBSN, REC8, RELA, RER1, REXO2, RFX5, RHOD, RIPK3, RNASE9, RNF103, RNF31, RNH1, RPIA, RPP25L, RPUSD3, RPUSD4, RSAD1, RSU1, RTKN, S100A11, SAMD4B,
SAP130, SCAF4, SCNM1, SEMA3F, SEPHS1, SERINC4, SET, SGPP1, SIPA1, SLBP, SLC10A7, SLC20A1, SLC25A1, SLC25A28, SLC2A1, SLC35B2, SLC71A1, SLMAP, SMARCA5, SMUG1, SNAI2, SNAP29, SNRPA, SNRPB2, SNURF,
SNX32, SOCS3, SOX10, SPDYC, SPICE1, SPRING1, SPTLC2, SPTSSA, SRD5A3, SREBF1, SSR2, STIP1, STN1, STRN3, STT3A, SUDS3, SYT12, SYT15, TAF1A, TAF3, TBC1D20, TBC1D28, TBC1D31, TBL1XR1, TEAD1,
TEAD3, TEFM, TENT4B, TFAP4, TFG, TGFBRAP1, TIMM17A, TIPARP, TLCD1, TM2D1, TM2D2, TM9SF2, TMEM127, TMEM165, TMEM167A, TMEM41B, TMEM64, TMT1A, TMX1, TOMM70, TP53BP1, TP63, TREML2, TRIP13, TRMT61A,
TRNP1, TSC22D2, TUBA3D, TUBD1, TUFM, TVP23C, TWF1, TYMS, UBA6, UBE2C, UBE2T, UFC1, UFSP2, UGCG, UGP2, UMPS, USE1, VAC14, VCL, VDAC2, VPS37C, VPS45, VPS52, VPS54, VPS72,
WARS2, WASL, WDR48, WDR83OS, WHAMM, WWTR1, XPOT, XRCC1, XYLT2, YJEFN3, YTHDF2, ZC3HC1, ZCCHC7, ZFP36L1, ZNF174, ZNF593, ZPBP2
